Disease: Psychomotor Agitation
Species: Rattus norvegicus
Database: Rat Genome Database disease ontology annotations
Description: A feeling of restlessness associated with increased motor activity. This may occur as a manifestation of nervous system drug toxicity or other conditions.
Identifier: DOID:9001366
Synonyms: Akathisia; Psychomotor Excitement; Psychomotor Hyperactivity; Psychomotor Restlessness; Restlessness
Parent terms: is a Psychomotor Disorders; is a Dyskinesias
Evidence codes: ISO sequence orthology

Genes annotated directly (14):
- Pogz (pogo transposable element derived with ZNF domain): ISO from ClinVar PMID:25741868
- Mecp2 (methyl CpG binding protein 2): ISO from ClinVar PMID:10814718
- Adcyap1 (adenylate cyclase activating polypeptide 1): ISO from CTD PMID:17658665
- Prkce (protein kinase C, epsilon): ISO from ClinVar PMID:25741868
- Cul4b (cullin 4B): ISO from ClinVar PMID:25741868
- Myt1l (myelin transcription factor 1-like): ISO from ClinVar PMID:25741868
- Cad (carbamoyl-phosphate synthetase 2, aspartate transcarbamylase, and dihydroorotase): ISO from ClinVar PMID:25741868
- Mapt (microtubule-associated protein tau): ISO from CTD PMID:24556215
- Scn2a (sodium voltage-gated channel alpha subunit 2): ISO from ClinVar PMID:25741868
- Atp1a2 (ATPase Na+/K+ transporting subunit alpha 2): ISO from ClinVar PMID:16538223
- Cacna1c (calcium voltage-gated channel subunit alpha1 C): ISO from CTD PMID:28696432
- Cplane1 (ciliogenesis and planar polarity effector complex subunit 1): ISO from ClinVar PMID:24178751
- Trio (trio Rho guanine nucleotide exchange factor): ISO from ClinVar PMID:25741868
- Rai1 (retinoic acid induced 1): ISO from CTD PMID:18285828
